regulation of cell morphogenesis
Candida parapsilosis CDC317, Gene Ontology annotations

Any process that modulates the frequency, rate or extent of cell morphogenesis. Cell morphogenesis is the developmental process in which the shape of a cell is generated and organized.

Identifier: GO:0022604
Parent terms: is a regulation of anatomical structure morphogenesis
Regulates: regulates cell morphogenesis
Child terms with annotated genes: regulation of cell shape (17); positive regulation of cell morphogenesis (1); regulation of unidimensional cell growth (2)
Aspect: biological process
Evidence codes: IEA electronic annotation

Genes annotated directly (2):
- CNB1 (calcineurin regulatory subunit B): acts upstream of or within, IEA
- CMP1 (calcineurin catalytic subunit A): acts upstream of or within, IEA

Further genes annotated to more specific terms (18):
- AFL1 (inositol polyphosphate kinase)
- ARC18 (Arc18p)
- BEM1 (phosphatidylinositol-3-phosphate-binding protein)
- CAS4 (Cas4p)
- CBK1 (serine/threonine protein kinase)
- CDC24 (Rho family guanine nucleotide exchange factor)
- CDC42 (Rho family GTPase)
- CKA1 (casein kinase 2 catalytic subunit)
- CPAR2_108840 (putative serine/threonine protein kinase)
- CPAR2_704020 (Arf family guanine nucleotide exchange factor)
- CST20 (mitogen-activated protein kinase kinase kinase kinase)
- KIN2 (serine/threonine protein kinase)
- MOB2 (Mob2p)
- PKC1 (protein kinase C)
- RAS1 (Ras family GTPase)
- RHO1 (Rho family GTPase)
- SAC7 (Sac7p)
- SOG2 (Sog2p)
